Organism: Saccharomyces cerevisiae
Source: YeastEnrichr library PPI Hubs BioGRID 2018
Set type: interaction partners of the named gene

Genes (110):
CSM1 DAM1 PDR8 TUP1 NSL1 NBP1 CSA1 RPG1 MGE1 GCN20 NUF2 HSK3 KOG1 IVY1 STB2 RPT5 PUF2 ERP6 CHL4 MYO1 YSW1 SPC25 CIK1 DHH1 YHR078W
ATG36 MEI5 BFR1 SRP54 CCR4 MCM22 IKS1 RLF2 CTF3 LAA2 MCM21 SLX5 SNF7 PSH1 UBX5 CNN1 SCC2 DAL80 MPS3 YJR056C DBF4 BNI1 NIP100 NCA2 DSN1
CSE4 UBR2 END3 NNF1 NAB2 PRP9 SCC4 SSP1 NUP53 PAM1 CDC11 CDC7 MTW1 SMY1 AME1 RRN9 MPD2 RCF1 SNX41 MND2 MCM10 GTA1 CNM67 NKP2 ECM13
MRX16 MCM16 HDA2 PAC1 BNR1 PFD1 MMR1 EXO84 COY1 KIN3 NDC80 MMS22 PDS5 AFT1 SPO21 ISW1 SPP382 CBF2 DYN1 CDC3 YBP2 ASE1 TYE7 PAN1 CEP3
IML3 GID7 YIP1 YET3 ERP3 NIP1 YAP3 FCP1 FIN1 OKP1

Gene list: CTF19
